Organism: Mus musculus
Source: Mouse Genome Informatics, Mammalian Phenotype annotations of single-gene genotypes

Genes whose perturbation gives this phenotype (451):
- Mgp (matrix Gla protein): Mgp<tm1Kry>/Mgp<tm1Kry> PMID:9052783
- Sema4f: Sema4f<em1(IMPC)J>/Sema4f<em1(IMPC)J>
- Snx10: Snx10<tm1a(EUCOMM)Raba>/Snx10<tm1a(EUCOMM)Raba> PMID:25811986; Snx10<em1Ael>/Snx10<em1Ael> PMID:32278070; Snx10<em2Ael>/Snx10<em2Ael> PMID:32278070
- Nlrp3: Nlrp3<tm3.1Hhf>/Nlrp3<+> PMID:22558291
- Usp1: Usp1<tm1d(KOMP)Wtsi>/Usp1<tm1d(KOMP)Wtsi> PMID:21925315
- Slc29a1: Slc29a1<tm2b(NCOM)Mfgc>/Slc29a1<tm2b(NCOM)Mfgc>
- Clvs1: Clvs1<tm1.1(KOMP)Vlcg>/Clvs1<tm1.1(KOMP)Vlcg>
- Enam: Enam<abte>/Enam<+> PMID:22813216; Enam<Abte2>/Enam<+> PMID:22813216
- Txnip: Txnip<tm1b(EUCOMM)Hmgu>/Txnip<tm1b(EUCOMM)Hmgu>
- Fundc1: Fundc1<tm1c(KOMP)Wtsi>/Y
- Efemp1: Efemp1<tm2Lmar>/Efemp1<tm2Lmar> PMID:17872905
- Rnf169 (ring finger protein 169): Rnf169<tm1a(EUCOMM)Hmgu>/Rnf169<tm1a(EUCOMM)Hmgu>
- Dyrk1b: Dyrk1b<tm1b(EUCOMM)Wtsi>/Dyrk1b<+>
- Ighm: Ighm<tm1Cgn>/Ighm<tm1Cgn> PMID:17202317
- Dnase1l2: Dnase1l2<em1(IMPC)Bay>/Dnase1l2<em1(IMPC)Bay>
- Nucb1: Nucb1<em1(IMPC)Mbp>/Nucb1<em1(IMPC)Mbp>
- Il11: Il11<tm1Moto>/Il11<tm1Moto> PMID:36424386
- Mmp14: Mmp14<tm1Hbh>/Mmp14<tm1Hbh> PMID:10520996
- Duox2: Duox2<thyd>/Duox2<thyd> PMID:17440044
- Ctns: Ctns<tm1Antc>/Ctns<tm1Antc> PMID:12370309
- Aktip: Aktip<tm1b(EUCOMM)Hmgu>/Aktip<tm1b(EUCOMM)Hmgu>; Aktip<tm1a(EUCOMM)Hmgu>/Aktip<tm1a(EUCOMM)Hmgu> PMID:29635765
- Bmp5: Bmp5<cfe-se7J>/Bmp5<cfe-se7J>
- Tacr3: Tacr3<em1(IMPC)J>/Tacr3<em1(IMPC)J>
- Msx2: Msx2<tm1Rilm>/Msx2<tm1Rilm> PMID:10742104
- Acp2: Acp2<tm1a(EUCOMM)Wtsi>/Acp2<tm1a(EUCOMM)Wtsi>
- Ces5a (carboxylesterase 5A): Ces5a<em1(IMPC)J>/Ces5a<em1(IMPC)J>
- Rgn: Rgn<tm1Aish>/Y PMID:16585534
- Kcnc3: Kcnc3<em1(IMPC)J>/Kcnc3<em1(IMPC)J>
- Ube3a: Ube3a<em1(IMPC)Hmgu>/Ube3a<em1(IMPC)Hmgu>
- Pls3: Pls3<em2Bult>/Pls3<em2Bult> PMID:37751738; Pls3<em2Bult>/Y PMID:37751738
- Cgrrf1: Cgrrf1<tm1b(KOMP)Wtsi>/Cgrrf1<tm1b(KOMP)Wtsi>
- Cep135: Cep135<em1(IMPC)J>/Cep135<+>
- Pkd2l2: Pkd2l2<tm1b(EUCOMM)Wtsi>/Pkd2l2<tm1b(EUCOMM)Wtsi>
- Cisd2: Cisd2<tm1a(EUCOMM)Wtsi>/Cisd2<tm1a(EUCOMM)Wtsi>
- Phldb1: Phldb1<em1(IMPC)J>/Phldb1<em1(IMPC)J>
- Mims1: Fam210a<tm1b(EUCOMM)Wtsi>/Fam210a<+> PMID:29618611
- Mmaa: Mmaa<em1(IMPC)J>/Mmaa<em1(IMPC)J>
- Mrps22: Mrps22<tm1.1(KOMP)Vlcg>/Mrps22<+>
- Tars3: Tars3<em1(IMPC)J>/Tars3<em1(IMPC)J>
- Bdkrb2: Bdkrb2<tm1Jfh>/Bdkrb2<tm1Jfh> PMID:16604193
- Lmna: Lmna<tm2Stw>/Lmna<tm2Stw> PMID:12748643; Lmna<tm1Lgf>/Lmna<+> PMID:18769635; Lmna<Dhe>/Lmna<+> PMID:20376364; 2 more
- M5.37.5Djba: M5.37.5Djba/M5.37.5Djba<+> PMID:14499351
- Pstpip2: Pstpip2<em1(IMPC)Tcp>/Pstpip2<em1(IMPC)Tcp>
- Scube3: Scube3<m1Mhda>/Scube3<m1Mhda> PMID:27815347
- Phex: Phex<Hyp-2J>/Y PMID:15029877; Phex<Hyp-Duk>/Y PMID:15029877; Phex<Hyp>/Y PMID:16449303; 8 more
- Smn1: Smn1<tm5(Smn1/SMN2)Mrph>/Smn1<tm5(Smn1/SMN2)Mrph> PMID:22802075
- Lrp5: Lrp5<tm1Grw>/Lrp5<tm1Grw> PMID:16293698; Lrp5<tm1Lex>/Lrp5<tm1Lex> PMID:15537447; Lrp5<tm1Lex>/Lrp5<+> PMID:15537447; 5 more
- Acsl5: Acsl5<tm1Lex>/Acsl5<tm1Lex>
- Smoc2: Smoc2<tm1.1(KOMP)Vlcg>/Smoc2<tm1.1(KOMP)Vlcg>
- Tox: Tox<tm1b(KOMP)Wtsi>/Tox<tm1b(KOMP)Wtsi>
- Cdc37l1 (cell division cycle 37-like 1): Cdc37l1<em1(IMPC)J>/Cdc37l1<em1(IMPC)J>
- Fblim1: Fblim1<tm1.1Chen>/Fblim1<tm1.1Chen> PMID:22556421
- Slc5a5: Slc5a5<tm1b(KOMP)Wtsi>/Slc5a5<tm1b(KOMP)Wtsi>
- Slc39a14: Slc39a14<tm1Thir>/Slc39a14<tm1Thir> PMID:21445361
- Serinc3: Serinc3<tm1a(KOMP)Wtsi>/Serinc3<tm1a(KOMP)Wtsi>
- Eml3: Eml3<em1(IMPC)J>/Eml3<+>
- Apobec2: Apobec2<Gt(OST259634)Lex>/Apobec2<Gt(OST259634)Lex>
- Ercc2: Ercc2<tm2(ERCC2)Jhjh>/Ercc2<tm2(ERCC2)Jhjh> PMID:11950998
- Nsun2: Nsun2<tm1a(EUCOMM)Wtsi>/Nsun2<tm1a(EUCOMM)Wtsi> PMID:24652767
- Nr1h4: Nr1h4<tm1.1Mbj>/Nr1h4<tm1.1Mbj> PMID:23700488
- Nbea: Nbea<em1(IMPC)Bay>/Nbea<+>
- Mogs: Mogs<tm1(KOMP)Vlcg>/Mogs<+>
- Mcmbp: Mcmbp<em1(IMPC)J>/Mcmbp<+>
- Clrn2: Clrn2<em1(IMPC)J>/Clrn2<em1(IMPC)J>
- sbse: sbse/sbse
- Mc3r: Mc3r<em1(IMPC)Mbp>/Mc3r<em1(IMPC)Mbp>
- Gse1: Gse1<tm1a(EUCOMM)Wtsi>/Gse1<+>
- Pebp1: Pebp1<em1(IMPC)Tcp>/Pebp1<em1(IMPC)Tcp>
- Egr1: Egr1<tm1Jmi>/Egr1<tm1Jmi> PMID:10792003
- Creb3l1: Creb3l1<tm1Kaim>/Creb3l1<tm1Kaim> PMID:19767743
- Tnks: Tnks<em1(IMPC)Hmgu>/Tnks<em1(IMPC)Hmgu>
- sy: sy/sy
- Cd40: Cd40<tm1Kik>/Cd40<tm1Kik> PMID:17202317
- Col1a2: Col1a2<oim>/Col1a2<oim> PMID:8446583
- Ube2j1: Ube2j1<tm1.1(NCOM)Mfgc>/Ube2j1<tm1.1(NCOM)Mfgc>
- Slc47a2: Slc47a2<tm1.1(KOMP)Vlcg>/Slc47a2<tm1.1(KOMP)Vlcg>
- Letmd1: Letmd1<em1(IMPC)Kmpc>/Letmd1<em1(IMPC)Kmpc>
- Gy: Gy/Y PMID:15029877
- Eif4g2 (eukaryotic translation initiation factor 4, gamma 2): Eif4g2<tm1b(KOMP)Wtsi>/Eif4g2<+>
- Rps6ka3: Rps6ka3<tm1.1Kry>/Rps6ka3<tm1.1Kry> PMID:15109498; Rps6ka3<tm1.1Kry>/Rps6ka3<+> PMID:15109498
- Rnf10: Rnf10<tm1b(KOMP)Wtsi>/Rnf10<tm1b(KOMP)Wtsi>
- Aptx: Aptx<tm1b(EUCOMM)Hmgu>/Aptx<tm1b(EUCOMM)Hmgu>
- Cbr3: Cbr3<em1(IMPC)Ics>/Cbr3<em1(IMPC)Ics>
- Actbl2: Actbl2<em1(IMPC)J>/Actbl2<em1(IMPC)J>
- Iqgap1 (IQ motif containing GTPase activating protein 1): Iqgap1<tm1b(EUCOMM)Wtsi>/Iqgap1<tm1b(EUCOMM)Wtsi>
- Mgat2: Mgat2<tm1.1Jxm>/Mgat2<tm1.1Jxm> PMID:11805078
- Mplkip: Mplkip<tm1.1(KOMP)Vlcg>/Mplkip<tm1.1(KOMP)Vlcg>
- Tut4 (terminal uridylyl transferase 4): Tut4<tm1a(KOMP)Wtsi>/Tut4<tm1a(KOMP)Wtsi>
- Tspan13: Tspan13<em1(IMPC)Kmpc>/Tspan13<em1(IMPC)Kmpc>
- Kl: Kl<kl>/Kl<kl> PMID:9363890; Kl<tm1Yin>/Kl<tm1Yin> PMID:14528024; Kl<kl>/Kl<kl> PMID:10430604
- Mllt6: Mllt6<em1(IMPC)Tcp>/Mllt6<em1(IMPC)Tcp>
- hlb324B: hlb324B/?
- Pkp4: Pkp4<tm1b(EUCOMM)Wtsi>/Pkp4<tm1b(EUCOMM)Wtsi>
- Rbpms2: Rbpms2<em1(IMPC)J>/Rbpms2<em1(IMPC)J>
- Aspa: Aspa<tm1Mata>/Aspa<tm1Mata> PMID:14572139
- Tardbp: Tardbp<tm1b(EUCOMM)Wtsi>/Tardbp<+>
- Adnp2: Adnp2<em3(IMPC)Tcp>/Adnp2<em3(IMPC)Tcp>
- Eif4g1: Eif4g1<em1(IMPC)Hmgu>/Eif4g1<+>
- Bbx: Bbx<tm1a(EUCOMM)Wtsi>/Bbx<tm1a(EUCOMM)Wtsi>; Bbx<tm1a(EUCOMM)Wtsi>/Bbx<tm1a(EUCOMM)Wtsi> PMID:24652767
- Grm1: Grm1<tm1Dgen>/Grm1<tm1Dgen>
- Camk1d: Camk1d<em1(IMPC)Mbp>/Camk1d<em1(IMPC)Mbp>
- Brms1l: Brms1l<em1(IMPC)J>/Brms1l<em1(IMPC)J>
- Klhl9: Klhl9<em1(IMPC)J>/Klhl9<em1(IMPC)J>
- Klf10: Klf10<tm1Sub>/Klf10<tm1Sub> PMID:16876494
- Firrm: Firrm<tm1a(EUCOMM)Hmgu>/Firrm<+>
- Bicral: Bicral<em1(IMPC)J>/Bicral<em1(IMPC)J>
- Slc25a39: Slc25a39<em1(IMPC)Bay>/Slc25a39<+>
- Dmd: Dmd<em1(IMPC)Hmgu>/Y
- Lepr: Lepr<tm1b(EUCOMM)Wtsi>/Lepr<tm1b(EUCOMM)Wtsi>
- Cyp17a1: Cyp17a1<tm1b(EUCOMM)Wtsi>/Cyp17a1<tm1b(EUCOMM)Wtsi>
- Camsap3: Camsap3<tm1a(EUCOMM)Wtsi>/Camsap3<tm1a(EUCOMM)Wtsi>
- Lrig1: Lrig1<tm1a(EUCOMM)Wtsi>/Lrig1<tm1a(EUCOMM)Wtsi> PMID:24652767
- Hnf1a: Hnf1a<tm1Mya>/Hnf1a<tm1Mya> PMID:8598044; Hnf1a<tm2Mya>/Hnf1a<tm2Mya> PMID:8598044
- Pxylp1: Pxylp1<tm1a(KOMP)Wtsi>/Pxylp1<tm1a(KOMP)Wtsi>
- Ube3c: Ube3c<tm1b(EUCOMM)Hmgu>/Ube3c<tm1b(EUCOMM)Hmgu>
- Stag3: Stag3<tm1e.1(KOMP)Wtsi>/Stag3<tm1e.1(KOMP)Wtsi>
- Peds1: Peds1<tm1a(KOMP)Wtsi>/Peds1<tm1a(KOMP)Wtsi>
- Sox21: Sox21<em1(IMPC)Mbp>/Sox21<em1(IMPC)Mbp>
- Ppard: Ppard<tm1Dsvg>/Ppard<tm1Dsvg> PMID:25279796
- Slc40a1: Slc40a1<tm1b(EUCOMM)Hmgu>/Slc40a1<+>
- Slc20a2: Slc20a2<tm1a(EUCOMM)Wtsi>/Slc20a2<tm1a(EUCOMM)Wtsi>
- Hook3: Hook3<tm1b(NCOM)Mfgc>/Hook3<tm1b(NCOM)Mfgc>
- Syce2: Syce2<em1(IMPC)Tcp>/Syce2<em1(IMPC)Tcp>
- H1f5: H1f5<em1(IMPC)Bay>/H1f5<em1(IMPC)Bay>
- Zfp746: Zfp746<tm1b(EUCOMM)Hmgu>/Zfp746<tm1b(EUCOMM)Hmgu>
- Myo6: Myo6<em1(IMPC)Tcp>/Myo6<em1(IMPC)Tcp>
- Dapl1 (death associated protein-like 1): Dapl1<em1(IMPC)Kmpc>/Dapl1<em1(IMPC)Kmpc>
- Col2a1: Col2a1<tm1Prc>/Col2a1<tm1Prc> PMID:7590256; Col2a1<Lpk>/Col2a1<+> PMID:22028304
- Ebf2: Ebf2<tm1.1Ggc>/Ebf2<tm1.1Ggc> PMID:16326388
- Syce1: Syce1<tm1b(KOMP)Wtsi>/Syce1<tm1b(KOMP)Wtsi>
- Cldn18: Cldn18<tm1Lex>/Cldn18<tm1Lex> PMID:23299504
- Vdr: Vdr<tm1Ska>/Vdr<tm1Ska> PMID:11687634; Vdr<tm1.1Gcm>/Vdr<tm1.1Gcm> PMID:14584880; Vdr<tm1Ska>/Vdr<tm1Ska> PMID:17959935; 3 more
- Ikzf5 (IKAROS family zinc finger 5): Ikzf5<tm1(KOMP)Wtsi>/Ikzf5<tm1(KOMP)Wtsi>
- Ercc1: Ercc1<tm1Jhjh>/Ercc1<tm1Jhjh> PMID:17183314
- Elk4: Elk4<tm1a(EUCOMM)Wtsi>/Elk4<tm1a(EUCOMM)Wtsi>
- Lamc2: Lamc2<jeb>/Lamc2<jeb> PMID:20336083
- Tbl1xr1: Tbl1xr1<em2H>/Tbl1xr1<em2H> PMID:35416977
- Jak1: Jak1<M1Mhda>/Jak1<+> PMID:23791841
- Acsbg2 (acyl-CoA synthetase bubblegum family member 2): Acsbg2<tm1a(EUCOMM)Wtsi>/Acsbg2<tm1a(EUCOMM)Wtsi>
- Fzd9: Fzd9<tm1Uta>/Fzd9<tm1Uta> PMID:21402791; Fzd9<tm1Uta>/Fzd9<+> PMID:21402791
- Jade2: Jade2<em1(IMPC)Tcp>/Jade2<em1(IMPC)Tcp>
- Mmp2: Mmp2<tm1Ito>/Mmp2<tm1Ito> PMID:17400654
- Hectd3 (HECT domain E3 ubiquitin protein ligase 3): Hectd3<tm1(NCOM)Cmhd>/Hectd3<tm1(NCOM)Cmhd>
- 1500009L16Rik: 1500009L16Rik<em1(IMPC)Mbp>/1500009L16Rik<em1(IMPC)Mbp>
- Idh2: Idh2<tm1Jwpk>/Idh2<tm1Jwpk> PMID:29527922
- Prmt3: Prmt3<tm1a(EUCOMM)Wtsi>/Prmt3<tm1a(EUCOMM)Wtsi> PMID:24652767
- Rwdd2a: Rwdd2a<em1(IMPC)J>/Rwdd2a<em1(IMPC)J>
- Ppp2r2a: Ppp2r2a<tm1b(KOMP)Wtsi>/Ppp2r2a<+>
- Hlb328: Hlb328/?
- Cnot3: Cnot3<tm1.1Tya>/Cnot3<+> PMID:24550297; Cnot3<em1(IMPC)Rbrc>/Cnot3<+>
- Cep19: Cep19<tm1b(EUCOMM)Hmgu>/Cep19<tm1b(EUCOMM)Hmgu>
- Flnb: Flnb<Gt(BGB085)Byg>/Flnb<Gt(BGB085)Byg> PMID:17360453; Flnb<tm1Vshn>/Flnb<tm1Vshn> PMID:17510210; Flnb<tm1b(KOMP)Wtsi>/Flnb<+>
- C2cd4c: C2cd4c<em1(IMPC)Hmgu>/C2cd4c<em1(IMPC)Hmgu>
- Tnrc6b: Tnrc6b<em1(IMPC)Bay>/Tnrc6b<em1(IMPC)Bay>
- Fosb: Fosb<tm1b(KOMP)Wtsi>/Fosb<tm1b(KOMP)Wtsi>
- Notch2 (notch 2): Notch2<tm1.1Ecan>/Notch2<+> PMID:26627824; Notch2<tm2.2Ecan>/Notch2<+> PMID:28592489; Notch2<tm1.1Hhtg>/Notch2<+> PMID:28856714
- Sdsl: Sdsl<tm1b(EUCOMM)Hmgu>/Sdsl<tm1b(EUCOMM)Hmgu>
- Igf2: Igf2<tm1Snha>/Igf2<+> PMID:21148188
- Mccc2: Mccc2<em1(IMPC)J>/Mccc2<+>
- Otp: Otp<M1H>/Otp<+> PMID:29107289
- Nos3: Nos3<tm1Unc>/Nos3<tm1Unc> PMID:16763060; Nos3<tm1Plh>/Nos3<tm1Plh> PMID:11141498
- Bmp7 (bone morphogenetic protein 7): Bmp7<Tg(BCL2)114Cro>/Bmp7<Tg(BCL2)114Cro> PMID:9013703
- Tnfaip1: Tnfaip1<tm1a(EUCOMM)Wtsi>/Tnfaip1<tm1a(EUCOMM)Wtsi>
- Runx3: Runx3<tm3.1Yg>/Runx3<tm3.1Yg> PMID:25605327; Runx3<tm1Yg>/Runx3<tm1Yg> PMID:25605327
- Hc: He/He<+>
- Abcd3: Abcd3<em1(IMPC)J>/Abcd3<em1(IMPC)J>
- Syn3: Syn3<tm1.1(KOMP)Vlcg>/Syn3<tm1.1(KOMP)Vlcg>
- Slc38a10: Slc38a10<tm1a(EUCOMM)Wtsi>/Slc38a10<tm1a(EUCOMM)Wtsi>; Slc38a10<tm2a(EUCOMM)Wtsi>/Slc38a10<tm2a(EUCOMM)Wtsi>; Slc38a10<tm1a(EUCOMM)Wtsi>/Slc38a10<tm1a(EUCOMM)Wtsi> PMID:24652767
- Tmod2: Tmod2<tm1b(KOMP)Wtsi>/Tmod2<tm1b(KOMP)Wtsi>
- Kcnn1 (potassium intermediate/small conductance calcium-activated channel, subfamily N, member 1): Kcnn1<tm1b(KOMP)Wtsi>/Kcnn1<tm1b(KOMP)Wtsi>
- Gna11: Gna11<tm1a(EUCOMM)Wtsi>/Gna11<tm1a(EUCOMM)Wtsi>; Gna11<em1Mman>/Gna11<em1Mman> PMID:28194446; Gna11<em1Mman>/Gna11<+> PMID:28194446
- Cdo1: Cdo1<tm1.1Mhst>/Cdo1<tm1.1Mhst> PMID:21693692
- Tatdn3: Tatdn3<tm1b(EUCOMM)Wtsi>/Tatdn3<tm1b(EUCOMM)Wtsi>
- Baz2b: Baz2b<em1(IMPC)Wtsi>/Baz2b<em1(IMPC)Wtsi>
- Dll1: Dll1<m1Mhda>/Dll1<+> PMID:19562077; Dll1<tm1Gos>/Dll1<+> PMID:19562077
- AU040320: AU040320<em1(IMPC)J>/AU040320<em1(IMPC)J>
- Cxcl1: Cxcl1<em1(IMPC)Mbp>/Cxcl1<em1(IMPC)Mbp>
- Wee2: Wee2<em1(IMPC)J>/Wee2<em1(IMPC)J>
- G2e3: G2e3<em1(IMPC)Tcp>/G2e3<em1(IMPC)Tcp>
- Ap1g2: Ap1g2<em1(IMPC)Bay>/Ap1g2<em1(IMPC)Bay>
- Smpd3: Smpd3<fro>/Smpd3<fro> PMID:8456819
- Brpf1: Brpf1<tm1a(EUCOMM)Wtsi>/Brpf1<+>
- Ccn2: Ccn2<tm1Mga>/Ccn2<+> PMID:20534727
- Pthlh: Pthlh<tm2Ack>/Pthlh<tm2Ack> PMID:19091948
- Ptchd1: Ptchd1<tm1b(KOMP)IcsOrl>/Y
- Myh1: Myh1<tm1b(KOMP)Wtsi>/Myh1<tm1b(KOMP)Wtsi>
- Rbpj: Rbpj<tm1b(EUCOMM)Hmgu>/Rbpj<+>
- Tenm4: Tenm4<em1(IMPC)Tcp>/Tenm4<em1(IMPC)Tcp>
- Dguok: Dguok<em1(IMPC)J>/Dguok<em1(IMPC)J>
- Dkk2: Dkk2<tm1Dwu>/Dkk2<tm1Dwu> PMID:16056226
- Cnep1r1: Cnep1r1<em1(IMPC)J>/Cnep1r1<+>
- Mrpl58: Mrpl58<tm1b(EUCOMM)Hmgu>/Mrpl58<+>
- Sms: Sms<tm1a(EUCOMM)Wtsi>/Y PMID:23870131; Sms<tm1a(EUCOMM)Wtsi>/Y; Sms<tm1a(EUCOMM)Wtsi>/Y PMID:24652767
- Ndrg1 (N-myc downstream regulated gene 1): Ndrg1<tm2b(KOMP)Wtsi>/Ndrg1<tm2b(KOMP)Wtsi>
- Mpzl3: Mpzl3<rc>/Mpzl3<rc> PMID:24531688
- U2surp: U2surp<em1(IMPC)J>/U2surp<+>
- Aplp2: Aplp2<tm2b(EUCOMM)Hmgu>/Aplp2<tm2b(EUCOMM)Hmgu>
- Usp53: Usp53<em1(IMPC)Tcp>/Usp53<em1(IMPC)Tcp>
- Hkdc1: Hkdc1<em1(IMPC)Bay>/Hkdc1<em1(IMPC)Bay>
- Ferry3: D6Wsu163e<tm1b(EUCOMM)Wtsi>/D6Wsu163e<tm1b(EUCOMM)Wtsi>
- Ube2j2: Ube2j2<em1(IMPC)Rbrc>/Ube2j2<em1(IMPC)Rbrc>
- Spry2: Spry2<tm1.1Mrt>/Spry2<tm1.1Mrt> PMID:34423857
- Tnfsf11: Tnfsf11<tm1Ywc>/Tnfsf11<tm1Ywc> PMID:22836362
- Srpk3: Srpk3<tm1b(KOMP)Wtsi>/Y
- Fgfr3: Fgfr3<tm3.1Cxd>/Fgfr3<tm3.1Cxd> PMID:10587515; Fgfr3<tm2Schl>/Fgfr3<tm2Schl> PMID:17360456; Fgfr3<tm6.2Cxd>/Fgfr3<tm6.2Cxd> PMID:20582225; 3 more
- Fdxacb1 (ferredoxin-fold anticodon binding domain containing 1): Fdxacb1<tm1.1(KOMP)Vlcg>/Fdxacb1<tm1.1(KOMP)Vlcg>
- Lmod3 (leiomodin 3 (fetal)): Lmod3<em1(IMPC)Mbp>/Lmod3<em1(IMPC)Mbp>
- Agl: Agl<tm1b(EUCOMM)Wtsi>/Agl<tm1b(EUCOMM)Wtsi>
- Wdr45: Wdr45<em1(IMPC)J>/Wdr45<em1(IMPC)J>
- Tbc1d16: Tbc1d16<em1(IMPC)J>/Tbc1d16<em1(IMPC)J>
- Sirt6: Sirt6<tm1Fwa>/Sirt6<tm1Fwa> PMID:16439206; Sirt6<tm2.1Cxd>/Sirt6<tm2.1Cxd> PMID:20847051; Sirt6<tm2.2Cxd>/Sirt6<tm2.2Cxd> PMID:20847051
- Lyz3: Lyz3<tm1(KOMP)Vlcg>/Lyz3<tm1(KOMP)Vlcg>
- Iqsec3: Iqsec3<tm3b(KOMP)Wtsi>/Iqsec3<tm3b(KOMP)Wtsi>
- Frmpd1: Frmpd1<em1(IMPC)Bay>/Frmpd1<em1(IMPC)Bay>
- Pfkfb3: Pfkfb3<tm1b(EUCOMM)Wtsi>/Pfkfb3<+>
- Tmem178: Tmem178<tm1Lex>/Tmem178<tm1Lex> PMID:26644563
- Hells: Hells<tm1Rarc>/Hells<tm1Rarc> PMID:15105378
- Dnase2b: Dnase2b<tm1a(EUCOMM)Hmgu>/Dnase2b<tm1a(EUCOMM)Hmgu>
- Inpp5d: Inpp5d<tm1Rkh>/Inpp5d<tm1Rkh> PMID:12161749
- Nherf1: Nherf1<tm1Ssl>/Nherf1<tm1Ssl> PMID:12169661
- Arhgef4: Arhgef4<tm1a(KOMP)Wtsi>/Arhgef4<tm1a(KOMP)Wtsi>
- Bcap29: Bcap29<em1(IMPC)J>/Bcap29<em1(IMPC)J>
- Gas7: Gas7<em1(IMPC)J>/Gas7<em1(IMPC)J>
- Zdhhc20: Zdhhc20<em1(IMPC)Hmgu>/Zdhhc20<em1(IMPC)Hmgu>
- Arv1: Arv1<em1(IMPC)J>/Arv1<em1(IMPC)J>
- Irs1: Irs1<tm1Tka>/Irs1<tm1Tka> PMID:10749573; Irs1<tm3.1Mfw>/Irs1<tm3.1Mfw> PMID:20074531; Irs1<Sml>/Irs1<Sml> PMID:20032200; 2 more
- Alg13: Alg13<tm1a(KOMP)Wtsi>/Alg13<tm1a(KOMP)Wtsi>
- Msh5: Msh5<tm1b(EUCOMM)Wtsi>/Msh5<tm1b(EUCOMM)Wtsi>
- Negr1 (neuronal growth regulator 1): Negr1<tm1b(KOMP)Wtsi>/Negr1<tm1b(KOMP)Wtsi>
- Spata22: Spata22<tm1b(KOMP)Wtsi>/Spata22<tm1b(KOMP)Wtsi>
- Prdm14 (PR domain containing 14): Prdm14<tm1a(EUCOMM)Wtsi>/Prdm14<tm1a(EUCOMM)Wtsi>; Prdm14<tm1b(EUCOMM)Wtsi>/Prdm14<tm1b(EUCOMM)Wtsi>; Prdm14<em1(IMPC)Bay>/Prdm14<em1(IMPC)Bay>
- Ppib: Ppib<tm1.1Rjb>/Ppib<tm1.1Rjb> PMID:19997487
- Farsa: Farsa<tm2a(EUCOMM)Wtsi>/Farsa<+>
- Rrbp1: Rrbp1<em1(IMPC)J>/Rrbp1<em1(IMPC)J>
- Tmem163: Tmem163<em1(IMPC)Kmpc>/Tmem163<em1(IMPC)Kmpc>
- Myo1d (myosin ID): Myo1d<em1(IMPC)J>/Myo1d<em1(IMPC)J>
- Foxo3: Foxo3<tm1.1(KOMP)Vlcg>/Foxo3<tm1.1(KOMP)Vlcg>
- Chd2: Chd2<tm1b(EUCOMM)Hmgu>/Chd2<tm1b(EUCOMM)Hmgu>
- Atp6v0a4: Atp6v0a4<tm1.1Fekf>/Atp6v0a4<+> PMID:22872862
- Kiss1r: Kiss1r<tm1.1(KOMP)Vlcg>/Kiss1r<tm1.1(KOMP)Vlcg>
- Usp51: Usp51<em1(IMPC)Wtsi>/Usp51<em1(IMPC)Wtsi>
- Uhrf2: Uhrf2<tm1b(EUCOMM)Wtsi>/Uhrf2<tm1b(EUCOMM)Wtsi>
- Pappa: Pappa<m1Btlr>/Pappa<m1Btlr>; Pappa<m1Btlr>/Pappa<m1Btlr> PMID:33905568
- Ncoa1: Ncoa1<tm1.1Hkaw>/Ncoa1<tm1.1Hkaw> PMID:15312245
- Duoxa2 (dual oxidase maturation factor 2): Duoxa2<tm1b(KOMP)Wtsi>/Duoxa2<tm1b(KOMP)Wtsi>
- Sh3pxd2b: Sh3pxd2b<nee>/Sh3pxd2b<nee> PMID:19669234
- Lyn: Lyn<tm1b(EUCOMM)Hmgu>/Lyn<tm1b(EUCOMM)Hmgu>
- 1700030K09Rik: 1700030K09Rik<em1(IMPC)Bay>/1700030K09Rik<em1(IMPC)Bay>
- Hdac8 (histone deacetylase 8): Hdac8<tm1a(EUCOMM)Wtsi>/Y; Hdac8<tm1a(EUCOMM)Wtsi>/Hdac8<tm1a(EUCOMM)Wtsi>
- Kcne1: Kcne1<tm1b(EUCOMM)Hmgu>/Kcne1<tm1b(EUCOMM)Hmgu>
- Ttc28: Ttc28<tm1b(EUCOMM)Hmgu>/Ttc28<tm1b(EUCOMM)Hmgu>
- Galc: Galc<twi>/Galc<twi> PMID:20441793
- Slc30a5: Slc30a5<tm1Ynak>/Slc30a5<tm1Ynak> PMID:12095919
- Adipoq: Adipoq<tm1Ish>/Adipoq<tm1Ish> PMID:23684624
- Itch (itchy, E3 ubiquitin protein ligase): Itch<tm1b(EUCOMM)Hmgu>/Itch<tm1b(EUCOMM)Hmgu>
- Atp6v0b: Atp6v0b<em1(IMPC)J>/Atp6v0b<+>
- Rassf2: Rassf2<tm1Dlim>/Rassf2<tm1Dlim> PMID:22227519
- Il2ra: Il2ra<tm1b(EUCOMM)Wtsi>/Il2ra<tm1b(EUCOMM)Wtsi>
- Pip4k2b: Pip4k2b<Gt(Betageo)1Lca>/Pip4k2b<Gt(Betageo)1Lca> PMID:15143198
- Dhx40: Dhx40<tm1(NCOM)Cmhd>/Dhx40<tm1(NCOM)Cmhd>
- Slc9a4: Slc9a4<tm1b(EUCOMM)Wtsi>/Slc9a4<tm1b(EUCOMM)Wtsi>
- Trps1: Trps1<tm1.1Shiv>/Trps1<+> PMID:12446778
- Kash5: Kash5<em1(IMPC)J>/Kash5<em1(IMPC)J>
- Fgf23: Fgf23<tm1Tyam>/Fgf23<tm1Tyam> PMID:14966565; Fgf23<tm1Blan>/Fgf23<tm1Blan> PMID:15579309; Fgf23<tm1Sliu>/Fgf23<tm1Sliu> PMID:16449303
- Dmp1: Dmp1<tm1.1(KOMP)Vlcg>/Dmp1<tm1.1(KOMP)Vlcg>
- Fto: Fto<tm1.3Pzg>/Fto<tm1.3Pzg> PMID:21103374; Fto<tm1.2Pzg>/Fto<tm1.2Pzg> PMID:21103374
- Erlin1: Erlin1<em1(IMPC)Tcp>/Erlin1<em1(IMPC)Tcp>
- Pcnx2: Pcnx2<em1(IMPC)J>/Pcnx2<+>
- Iapp (islet amyloid polypeptide): Iapp<tm1Sgm>/Iapp<tm1Sgm> PMID:14970190; Iapp<tm1Sgm>/Iapp<+> PMID:14970190
- Ppp4r3b: Ppp4r3b<tm1b(EUCOMM)Hmgu>/Ppp4r3b<tm1b(EUCOMM)Hmgu>
- Lancl3: Lancl3<em1(IMPC)H>/Y
- Pink1: Pink1<tm1b(EUCOMM)Wtsi>/Pink1<tm1b(EUCOMM)Wtsi>
- Gnptab: Gnptab<tm1Kkol>/Gnptab<tm1Kkol> PMID:24127423; Gnptab<tm1Dkji>/Gnptab<tm1Dkji> PMID:26857995
- Gprc6a (G protein-coupled receptor, family C, group 6, member A): Gprc6a<tm1Ldq>/Gprc6a<tm1Ldq> PMID:19050760
- Slc39a13: Slc39a13<tm1Thir>/Slc39a13<tm1Thir> PMID:18985159
- Trip13: Trip13<tm1.1(KOMP)Vlcg>/Trip13<tm1.1(KOMP)Vlcg>; Trip13<em1(IMPC)J>/Trip13<em1(IMPC)J>
- Phospho1: Phospho1<m1Jlm>/Phospho1<m1Jlm> PMID:20684022
- Fshr: Fshr<tm1(KOMP)Vlcg>/Fshr<tm1(KOMP)Vlcg>
- Alpl: Alpl<tm1Jlm>/Alpl<tm1Jlm> PMID:16939396
- Ackr5: Gpr182<tm2b(KOMP)Wtsi>/Gpr182<tm2b(KOMP)Wtsi>
- Parvb: Parvb<tm1a(EUCOMM)Wtsi>/Parvb<tm1a(EUCOMM)Wtsi>
- Dock2: Dock2<tm1b(EUCOMM)Wtsi>/Dock2<tm1b(EUCOMM)Wtsi>
- hydro: hydro/? PMID:24227694
- Slc3a1: Slc3a1<pbl>/Slc3a1<pbl> PMID:12923163
- Gja1: Gja1<M1Jrt>/Gja1<+> PMID:16155213
- Ins2: Ins2<Akita>/Ins2<+> PMID:16604193
- Park7: Park7<em1(IMPC)H>/Park7<em1(IMPC)H>
- Minar2: Minar2<tm1b(KOMP)Wtsi>/Minar2<tm1b(KOMP)Wtsi>
- Myc: Myc<em1(IMPC)Kmpc>/Myc<+>
- Fhl2: Fhl2<tm2Wlm>/Fhl2<tm2Wlm> PMID:16079911
- Sh3gl2: Sh3gl2<tm1b(EUCOMM)Wtsi>/Sh3gl2<tm1b(EUCOMM)Wtsi>
- Trib1: Trib1<tm1b(KOMP)Wtsi>/Trib1<tm1b(KOMP)Wtsi>
- Irf9: Irf9<tm1Ttg>/Irf9<tm1Ttg> PMID:12923053
- Trp53: Trp53<tm1Ldo>/Trp53<+> PMID:11780111
- Nbeal2: Nbeal2<tm1a(EUCOMM)Wtsi>/Nbeal2<tm1a(EUCOMM)Wtsi>
- Pyy: Pyy<tm1Mws>/Pyy<tm1Mws> PMID:17920065
- Abcc10: Abcc10<em1(IMPC)Bay>/Abcc10<em1(IMPC)Bay>
- Mcph1: Mcph1<tm1a(EUCOMM)Wtsi>/Mcph1<tm1a(EUCOMM)Wtsi>
- m5.27.7Djba: m5.27.7Djba/m5.27.7Djba PMID:14499351
- Akap7: Akap7<tm2b(EUCOMM)Hmgu>/Akap7<tm2b(EUCOMM)Hmgu>
- Tex38: Tex38<tm1a(KOMP)Wtsi>/Tex38<tm1a(KOMP)Wtsi>
- Crispld2: Crispld2<tm1.1(KOMP)Vlcg>/Crispld2<+>
- 2210408I21Rik: 2210408I21Rik<tm1b(EUCOMM)Wtsi>/2210408I21Rik<tm1b(EUCOMM)Wtsi>
- Cyp27b1: Cyp27b1<tm1b(EUCOMM)Hmgu>/Cyp27b1<tm1b(EUCOMM)Hmgu>
- Rab28: Rab28<em1(IMPC)J>/Rab28<em1(IMPC)J>
- Tram2: Tram2<tm1a(KOMP)Wtsi>/Tram2<tm1a(KOMP)Wtsi>
- Wnt10b (WNT family member 10B): Wnt10b<tm1e.1(KOMP)Wtsi>/Wnt10b<tm1e.1(KOMP)Wtsi>
- Slc10a7: Slc10a7<tm1a(EUCOMM)Hmgu>/Slc10a7<tm1a(EUCOMM)Hmgu> PMID:30082715
- 4930447C04Rik (RIKEN cDNA 4930447C04 gene): 4930447C04Rik<em1(IMPC)Bay>/4930447C04Rik<em1(IMPC)Bay>
- Ncald (neurocalcin delta): Ncald<tm1.1(KOMP)Vlcg>/Ncald<tm1.1(KOMP)Vlcg>
- Tcf7: Tcf7<tm1Cle>/Tcf7<tm1Cle> PMID:15866165
- Kbtbd8: Kbtbd8<em1(IMPC)Tcp>/Kbtbd8<em1(IMPC)Tcp>
- Clec2d: Clec2d<tm1.1Mgil>/Clec2d<tm1.1Mgil> PMID:18782774
- Lifr: Lifr<tm1Imx>/Lifr<tm1Imx> PMID:7789261
- Ghrh: Ghrh<tm1b(EUCOMM)Wtsi>/Ghrh<tm1b(EUCOMM)Wtsi>
- Adgrf5: Adgrf5<tm1b(KOMP)Wtsi>/Adgrf5<tm1b(KOMP)Wtsi>
- Gabrg2: Gabrg2<em1(IMPC)Mbp>/Gabrg2<+>
- Diras2: Diras2<em1(IMPC)J>/Diras2<em1(IMPC)J>
- Zdhhc13: Zdhhc13<skc4>/Zdhhc13<skc4> PMID:20548961
- Fgr: Fgr<Mhdaali18>/Fgr<Mhdaali18> PMID:16964445
- Bola1: Bola1<tm1.1(KOMP)Vlcg>/Bola1<tm1.1(KOMP)Vlcg>
- Atf4: Atf4<tm1Tow>/Atf4<tm1Tow> PMID:15109498
- Ydjc: Ydjc<tm1.1(KOMP)Vlcg>/Ydjc<tm1.1(KOMP)Vlcg>
- Ifnar1: Ifnar1<tm1Agt>/Ifnar1<tm1Agt> PMID:11961557
- Dgki: Dgki<em1(IMPC)Wtsi>/Dgki<em1(IMPC)Wtsi> PMID:32492392
- Atp8b1: Atp8b1<em1(IMPC)Tcp>/Atp8b1<em1(IMPC)Tcp>
- Cul7: Cul7<tm1a(EUCOMM)Wtsi>/Cul7<+>
- Sec63: Sec63<tm1b(EUCOMM)Hmgu>/Sec63<+>
- Edem3: Edem3<tm1b(EUCOMM)Hmgu>/Edem3<+>
- mpc111H: mpc111H/mpc111H PMID:27534441
- Prss50: Prss50<tm1a(EUCOMM)Hmgu>/Prss50<tm1a(EUCOMM)Hmgu>
- Dnd1: Dnd1<em1(IMPC)Bay>/Dnd1<em1(IMPC)Bay>
- Gpr39: Gpr39<em1(IMPC)Bay>/Gpr39<em1(IMPC)Bay>
- Etv6: Etv6<em1(IMPC)Rbrc>/Etv6<+>
- Pycr2: Pycr2<tm1a(EUCOMM)Wtsi>/Pycr2<tm1a(EUCOMM)Wtsi>
- shsn: shsn/shsn
- Aldh3b1: Aldh3b1<tm1b(EUCOMM)Wtsi>/Aldh3b1<tm1b(EUCOMM)Wtsi>
- Qrfpr: Qrfpr<tm1Lex>/Qrfpr<tm1Lex> PMID:16382160
- Herc1: Herc1<em3(IMPC)Wtsi>/Herc1<em3(IMPC)Wtsi>
- Cog4: Cog4<em1(IMPC)Bay>/Cog4<+>
- Satb2: Satb2<Mhdabap002>/Satb2<Mhdabap002> PMID:22527485
- Septin5: Septin5<tm1b(EUCOMM)Hmgu>/Septin5<+>
- Miga2: Miga2<tm1a(KOMP)Wtsi>/Miga2<tm1a(KOMP)Wtsi>
- Cd68: Cd68<tm1Xfen>/Cd68<tm1Xfen> PMID:21991369
- Zbtb45: Zbtb45<tm1(NCOM)Cmhd>/Zbtb45<tm1(NCOM)Cmhd>
- Aldh2: Aldh2<tm1a(EUCOMM)Wtsi>/Aldh2<tm1a(EUCOMM)Wtsi>
- Postn: Postn<tm1Sjc>/Postn<tm1Sjc> PMID:23505553; Postn<tm1.1(KOMP)Vlcg>/Postn<tm1.1(KOMP)Vlcg>
- Lpar1: Lpar1<mpc125H>/Lpar1<mpc125H> PMID:27534441
- Fst: Fst<em1(IMPC)Wtsi>/Fst<+>
- Fam20c: Fam20c<tm1Lex>/Fam20c<tm1Lex> PMID:22732358
- Mavs: Mavs<em1(IMPC)Mbp>/Mavs<em1(IMPC)Mbp>
- Mybph: Mybph<em1(IMPC)J>/Mybph<em1(IMPC)J>
- Ptpn6: Ptpn6<m1Amgn>/Ptpn6<m1Amgn> PMID:19419305
- Adam32: Adam32<tm1b(KOMP)Wtsi>/Adam32<tm1b(KOMP)Wtsi>
- Rbm45: Rbm45<em1(IMPC)J>/Rbm45<+>
- Enpp1: Enpp1<m1Amgn>/Enpp1<m1Amgn> PMID:19419305
- Aldob: Aldob<tm2b(EUCOMM)Wtsi>/Aldob<tm2b(EUCOMM)Wtsi>
- Hvf: Hvf/Hvf<+> PMID:30283900
- Gpr61: Gpr61<em1(IMPC)Bay>/Gpr61<em1(IMPC)Bay>
- Casp3: Casp3<tm1Flv>/Casp3<+> PMID:15599395
- Krtap17-1: Krtap17-1<tm1.1(KOMP)Vlcg>/Krtap17-1<tm1.1(KOMP)Vlcg>
- Nedd4: Nedd4<Gt(XA209)Byg>/Nedd4<Gt(XA209)Byg> PMID:24080509
- Lrrn3: Lrrn3<em1(IMPC)Kmpc>/Lrrn3<em1(IMPC)Kmpc>
- Esrp1: Esrp1<em1(IMPC)Mbp>/Esrp1<+>
- Id1: Id1<tm1Zhu>/Id1<tm1Zhu> PMID:19956687
- Foxk2: Foxk2<em1(IMPC)J>/Foxk2<em1(IMPC)J>
- Prkar1a: Prkar1a<tm1.1Lsk>/Prkar1a<+> PMID:20421483; Prkar1a<tm1.1Geno>/Prkar1a<+> PMID:27589370
- Nell1: Nell1<l7R6-6R>/Nell1<l7R6-6R> PMID:16537572
- Zfp160: Zfp160<tm1b(EUCOMM)Wtsi>/Zfp160<tm1b(EUCOMM)Wtsi>
- Col1a1: Col1a1<Aga2>/Col1a1<+> PMID:18248096; Col1a1<M1Jrt>/Col1a1<+> PMID:24443344; Col1a1<em1Nju>/Col1a1<+> PMID:31369917
- Chsy1: Chsy1<em1(IMPC)Mbp>/Chsy1<em1(IMPC)Mbp>
- Lbr: Lbr<em1(IMPC)Tcp>/Lbr<em1(IMPC)Tcp>
- Spidr: Spidr<tm1b(EUCOMM)Hmgu>/Spidr<tm1b(EUCOMM)Hmgu>
- Tnfrsf11b: Tnfrsf11b<tm1Khs>/Tnfrsf11b<tm1Khs> PMID:16564235; Tnfrsf11b<tm1Wss>/Tnfrsf11b<+> PMID:9573043; Tnfrsf11b<tm1Wss>/Tnfrsf11b<tm1Wss> PMID:9573043; 2 more
- Pou2af3: Pou2af3<tm1b(NCOM)Mfgc>/Pou2af3<tm1b(NCOM)Mfgc>
- Odad3: Odad3<tm1b(EUCOMM)Hmgu>/Odad3<+>
- Arhgap1: Arhgap1<tm1Yizh>/Arhgap1<tm1Yizh> PMID:17227869
- Mecom: Mecom<tm1Aspe>/Mecom<tm1Aspe> PMID:24316420
- Slc12a1: Slc12a1<urehr3>/Slc12a1<urehr3> PMID:20219826
- Bbs5: Bbs5<tm1b(EUCOMM)Wtsi>/Bbs5<tm1b(EUCOMM)Wtsi>
- Med10: Med10<em1(IMPC)J>/Med10<+>
- Umod (uromodulin): Umod<urehr4>/Umod<urehr4> PMID:19692485; Umod<urehr4>/Umod<+> PMID:19692485; Umod<Urehd1>/Umod<+> PMID:23748428
- Ube2d3: Ube2d3<tm1b(EUCOMM)Hmgu>/Ube2d3<+>
- Sh3bp2 (SH3-domain binding protein 2): Sh3bp2<tm1Bjro>/Sh3bp2<tm1Bjro> PMID:17218256
- Zc3h12c: Zc3h12c<em1(IMPC)Tcp>/Zc3h12c<em1(IMPC)Tcp>
- Cers5 (ceramide synthase 5): Cers5<tm2b(KOMP)Mbp>/Cers5<tm2b(KOMP)Mbp>
- Ythdc2: Ythdc2<em1(IMPC)Bay>/Ythdc2<em1(IMPC)Bay>
- Nhlh2: Nhlh2<tm1b(KOMP)Mbp>/Nhlh2<tm1b(KOMP)Mbp>; Nhlh2<em1(IMPC)Mbp>/Nhlh2<em1(IMPC)Mbp>
- Kctd1: Kctd1<em1(IMPC)J>/Kctd1<em1(IMPC)J>
- Abcb4: Abcb4<tm1Bor>/Abcb4<tm1Bor> PMID:23545228
- P3h1: P3h1<tm1Dgen>/P3h1<tm1Dgen> PMID:20363744; P3h1<tm1.1Brle>/P3h1<tm1.1Brle> PMID:24465224; P3h1<tm1b(EUCOMM)Wtsi>/P3h1<tm1b(EUCOMM)Wtsi>
- Bach2: Bach2<tm1a(EUCOMM)Wtsi>/Bach2<tm1a(EUCOMM)Wtsi>; Bach2<tm1b(EUCOMM)Wtsi>/Bach2<tm1b(EUCOMM)Wtsi>
- Il6: Il6<tm1Kopf>/Il6<tm1Kopf> PMID:17921078
- Liat1: Liat1<tm1.1(KOMP)Vlcg>/Liat1<tm1.1(KOMP)Vlcg>
- Dnm3os: Dnm3os<tm1Tkk>/Dnm3os<tm1Tkk> PMID:18985749
- Dennd5b: Dennd5b<em1(IMPC)Tcp>/Dennd5b<em1(IMPC)Tcp>
- Fosl2: Fosl2<tm2.1Wag>/Fosl2<tm2.1Wag> PMID:18548006
- Clic5: Clic5<tm1b(EUCOMM)Hmgu>/Clic5<tm1b(EUCOMM)Hmgu>
- Arl4d: Arl4d<tm1a(EUCOMM)Wtsi>/Arl4d<tm1a(EUCOMM)Wtsi>
- Chad: Chad<tm1Gast>/Chad<tm1Gast> PMID:23755099
- Casr: Casr<tm1Ces>/Casr<tm1Ces> PMID:7493018
- Ttc39c: Ttc39c<em1(IMPC)J>/Ttc39c<em1(IMPC)J>
- Lin28a: Lin28a<tm1.1Gqda>/Lin28a<tm1.1Gqda> PMID:23666760
- Clpp (caseinolytic mitochondrial matrix peptidase proteolytic subunit): Clpp<tm1a(EUCOMM)Wtsi>/Clpp<tm1a(EUCOMM)Wtsi>
- Thra: Thra<tm2Ven>/Thra<+> PMID:11731613
- Kti12: Kti12<tm1.1(KOMP)Vlcg>/Kti12<+>
- Pkd1: Pkd1<tm1Shh>/Pkd1<tm1.1Pcha> PMID:23064367
- Fancl: Fancl<tm1b(EUCOMM)Hmgu>/Fancl<tm1b(EUCOMM)Hmgu>
- Aqp1: Aqp1<tm1b(EUCOMM)Wtsi>/Aqp1<tm1b(EUCOMM)Wtsi>
- Kitl: Kitl<Sl>/Kitl<Sl-d> PMID:15765184
- Catsperz: Catsperz<tm1.1(KOMP)Vlcg>/Catsperz<tm1.1(KOMP)Vlcg>
- Smad3: Smad3<tm1Cxd>/Smad3<tm1Cxd> PMID:11285272
- Ewsr1: Ewsr1<tm1Sblee>/Ewsr1<tm1Sblee> PMID:17415412
- Prss2: Prss2<tm1.1(KOMP)Vlcg>/Prss2<tm1.1(KOMP)Vlcg>
- Degs1: Degs1<Gt(OST368559)Lex>/Degs1<Gt(OST368559)Lex> PMID:17339025
- Prlr: Prlr<tm1Cnp>/Prlr<tm1Cnp> PMID:15388648
- m2.8.6Djba: m2.8.6Djba/m2.8.6Djba<+> PMID:14499351
- Gulo: Gulo<sfx-2J>/Gulo<sfx-2J>
- Ghrhr: Ghrhr<lit>/Ghrhr<lit>; Ghrhr<tm1.1(KOMP)Vlcg>/Ghrhr<tm1.1(KOMP)Vlcg>
- Prkab1: Prkab1<tm1b(KOMP)Wtsi>/Prkab1<tm1b(KOMP)Wtsi>
- Gsg1l: Gsg1l<em1(IMPC)Mbp>/Gsg1l<em1(IMPC)Mbp>
- Enpp4: Enpp4<em1(IMPC)Ics>/Enpp4<em1(IMPC)Ics>
- Arsk: Arsk<tm1b(KOMP)Wtsi>/Arsk<tm1b(KOMP)Wtsi> PMID:32856704
- Ndufa10: Ndufa10<tm1e.1(EUCOMM)Hmgu>/Ndufa10<+>
- Zfp260 (zinc finger protein 260): Zfp260<tm1b(NCOM)Mfgc>/Zfp260<+>
- Hlb330: Hlb330/?
- Rab3ip: Rab3ip<tm1.1(KOMP)Vlcg>/Rab3ip<tm1.1(KOMP)Vlcg>
- Wwox: Wwox<tm1Ria>/Wwox<tm1Ria> PMID:18487609; Wwox<tm1.1Mald>/Wwox<tm1.1Mald> PMID:19936220; Wwox<tm2.1Ria>/Wwox<tm2.1Ria> PMID:23254685
- Ifnb1: Ifnb1<tm1Ttg>/Ifnb1<tm1Ttg> PMID:11961557
- Lrp6: Lrp6<Gt(Ex187)Byg>/Lrp6<+> PMID:15537447
- Eef1b2: Eef1b2<em1(IMPC)J>/Eef1b2<em1(IMPC)J>
- Mfap2: Mfap2<tm1a(KOMP)Wtsi>/Mfap2<tm1a(KOMP)Wtsi> PMID:27445989
- Gnas (GNAS complex locus): Gnas<tm2Jop>/Gnas<+> PMID:22215617
- Pex2: Pex2<tm1Plf>/Pex2<tm1Plf> PMID:9382874
- Notch3: Notch3<em1Ecan>/Notch3<+> PMID:30042232
- Rabl2: Rabl2<tm1.1(KOMP)Wtsi>/Rabl2<tm1.1(KOMP)Wtsi>
- Dpp8: Dpp8<em1(IMPC)J>/Dpp8<em1(IMPC)J>
- Pbx3: Pbx3<tm1a(EUCOMM)Wtsi>/Pbx3<tm1a(EUCOMM)Wtsi>
- Fbn1: Fbn1<tm2Rmz>/Fbn1<tm2Rmz> PMID:22374917
- Rhbdf1: Rhbdf1<tm1.1(KOMP)Vlcg>/Rhbdf1<+>
- Adgrd1: Adgrd1<tm1b(EUCOMM)Wtsi>/Adgrd1<tm1b(EUCOMM)Wtsi>
- Hhatl (hedgehog acyltransferase-like): Hhatl<em1(IMPC)Mbp>/Hhatl<em1(IMPC)Mbp>
- Bcorl1: Bcorl1<em1(IMPC)Tcp>/Bcorl1<em1(IMPC)Tcp>
- Sparc: Sparc<tm1Hwe>/Sparc<tm1Hwe> PMID:10749571; Sparc<tm1a(EUCOMM)Wtsi>/Sparc<tm1a(EUCOMM)Wtsi>
- Gh: Gh<tm1.1(KOMP)Vlcg>/Gh<tm1.1(KOMP)Vlcg>
- Adarb2: Adarb2<em1(IMPC)Tcp>/Adarb2<em1(IMPC)Tcp>
- Zfp593: Zfp593<em1(IMPC)J>/Zfp593<em1(IMPC)J>
- Pepd: Pepd<tm1a(KOMP)Wtsi>/Pepd<tm1a(KOMP)Wtsi>
- Ostm1: Ostm1<om>/Ostm1<om> PMID:23160729
- Eya3: Eya3<Gt(W096D02)Wrst>/Eya3<Gt(W096D02)Wrst> PMID:19102749
- Cd40lg: Cd40lg<tm1Imx>/? PMID:17202317

Further genes annotated to more specific terms (28):
M10.17.7Djba, Clec11a, Runx2, Ghr, Ddx10, Esr1, Zmpste24, Esr2, Ankrd11, Ibsp, Slc24a3, Tshr, Fgf2, Itgb2, Twsg1, Inpp4b, Scube2, Lncpint, Zbtb40, M6.5.5Djba, Wdr4, Pax8, Cyp19a1, Prdm5, Col10a1,
Zfp467, Pbx4, Bmncr

Phenotype: decreased bone mineral density
reduction in the quatitative measurment value of mineral content of bone; BMD is used as an indicator of bone strength used as a measure of structural strength and screen for osteoporosis; bone mineral density is the ratio of bone mineral content to bone size
Identifier: MP:0000063
Synonyms: decreased BMD; decreased bone density; reduced BMD; reduced bone density; reduced bone mineral density
Parent terms: is a abnormal bone mineral density
Child terms with annotated genes: decreased volumetric bone mineral density (7); decreased areal bone mineral density (10); decreased bone mineral density of femur (51); decreased bone mineral density of humerus (2); decreased bone mineral density of vertebrae (13)
